Organism: Dictyostelium discoideum
Source: Gene Ontology annotations
Aspect: biological process
Evidence codes: IBA biological aspect of ancestor

Genes annotated directly (1):
- gnpda1 (glucosamine-6-phosphate deaminase): involved in, IBA

GO term: N-acetylglucosamine catabolic process
The chemical reactions and pathways resulting in the breakdown of N-acetylglucosamine. The D isomer is a common structural unit of glycoproteins in plants, bacteria and animals; it is often the terminal sugar of an oligosaccharide group of a glycoprotein.
Identifier: GO:0006046
Synonyms: N-acetylglucosamine breakdown; N-acetylglucosamine catabolism; N-acetylglucosamine degradation
Parent terms: is a N-acetylglucosamine metabolic process; is a glucosamine-containing compound catabolic process
